Organism: Saccharomyces cerevisiae S288C
Source: Gene Ontology annotations
Aspect: biological process
Evidence codes: IBA biological aspect of ancestor; IDA direct assay; IEA electronic annotation

Genes annotated directly (5):
- CTR1 (high-affinity Cu transporter CTR1): involved in, IEA; IBA
- CTR2 (low-affinity Cu transporter): involved in, IEA; IBA
- CTR3 (high-affinity Cu transporter CTR3): involved in, IEA; IBA
- FET4 (Fet4p): involved in, IEA
- PIC2 (Cu/Pi carrier): involved in, IDA PMID:23846699; IEA

Further genes annotated to more specific terms (2):
CCC2, QDR2

GO term: copper ion transmembrane transport
The directed movement of copper cation across a membrane.
Identifier: GO:0035434
Synonyms: copper cation transmembrane transport; copper ion membrane transport
Parent terms: is a copper ion transport; is a monoatomic cation transmembrane transport
Child terms with annotated genes: copper ion export (2)
